Disease: lethal congenital contracture syndrome
Species: Xenopus tropicalis
Database: Alliance of Genome Resources disease annotations
Description: A syndrome characterized by congenital nonprogressive joint contractures. The contractures can involve the upper or lower limbs and/or the vertebral column, leading to various degrees of flexion or extension limitations evident at birth.
Identifier: DOID:0060558
Parent terms: is a autosomal recessive disease; is a spinal disease; is a physical disorder; is a arthrogryposis multiplex congenita; is a syndrome
Child terms with annotated genes: lethal congenital contracture syndrome 1 (1); lethal congenital contracture syndrome 2 (1); lethal congenital contracture syndrome 3 (1); lethal congenital contracture syndrome 4 (1); lethal congenital contracture syndrome 5 (1); lethal congenital contracture syndrome 6 (1); lethal congenital contracture syndrome 7 (1); lethal congenital contracture syndrome 8 (1); lethal congenital contracture syndrome 10 (1); lethal congenital contracture syndrome 11 (1); lethal congenital contracture syndrome 12 (1)
Evidence codes: IEA electronic annotation

Associated genes (2):
- dnm1l (dynamin 1-like): implicated via orthology, IEA based on VPS1 (Sce)
- mx1 (MX dynamin-like GTPase 1): implicated via orthology, IEA based on VPS1 (Sce)

Further genes annotated to more specific terms (11):
adcy6, cntnap1, dnm2, dst, erbb3, gldn, gle1, mybpc1, nek9, pip5k1c, zbtb42
